# IPC-298

Organism: Homo sapiens
Source: Harmonizome dataset COSMIC Cell Line Gene CNV Profiles
Set type: cell line
Association: gene-cell line associations by copy number variation of gene across cell lines
Measurement: copy number variation by microarray

Low copy number (1):
- FFAR3 (free fatty acid receptor 3)
